ECC10
Homo sapiens, Harmonizome dataset Sanger Dependency Map Cancer Cell Line Proteomics

cell line derived from Gastric Carcinoma Metastasis (Cell Model Passports, SIDM00280)

Link: https://cellmodelpassports.sanger.ac.uk/passports/SIDM00280
Set type: cell line
Association: gene-cell line associations by differential expression of genes across cell lines
Measurement: protein expression by mass spectrometry

Higher abundance (98):
- ACIN1 (apoptotic chromatin condensation inducer 1)
- ADNP (activity dependent neuroprotector homeobox)
- AMACR (alpha-methylacyl-CoA racemase)
- AMPH (amphiphysin)
- APOE (apolipoprotein E)
- ASRGL1 (asparaginase and isoaspartyl peptidase 1)
- ATG4B (autophagy related 4B cysteine peptidase)
- AUTS2 (activator of transcription and developmental regulator AUTS2)
- BAZ1B (bromodomain adjacent to zinc finger domain 1B)
- BCORL1 (BCL6 corepressor like 1)
- BRD4 (bromodomain containing 4)
- BRINP2 (BMP/retinoic acid inducible neural specific 2)
- C11orf58 (chromosome 11 open reading frame 58)
- CAMKK2 (calcium/calmodulin dependent protein kinase kinase 2)
- CBX1 (chromobox 1)
- CBX3 (chromobox 3)
- CBX8 (chromobox 8)
- CCAR2 (cell cycle and apoptosis regulator 2)
- CDCA7L (cell division cycle associated 7 like)
- CDK2AP1 (cyclin dependent kinase 2 associated protein 1)
- CENPV (centromere protein V)
- CGREF1 (cell growth regulator with EF-hand domain 1)
- CHD2 (chromodomain helicase DNA binding protein 2)
- CHGB (chromogranin B)
- CIRBP (cold inducible RNA binding protein)
- CST3 (cystatin C)
- CWC15 (CWC15 spliceosome associated protein)
- DDAH2 (DDAH family member 2, ADMA-independent)
- DEFA5 (defensin alpha 5)
- DIDO1 (death inducer-obliterator 1)
- DOCK9 (dedicator of cytokinesis 9)
- DPCD (deleted in primary ciliary dyskinesia homolog (mouse))
- DPY30 (dpy-30 histone methyltransferase complex regulatory subunit)
- EML1 (EMAP like 1)
- FABP5P11 (fatty acid binding protein 5 pseudogene 11)
- FUS (FUS DNA/RNA binding protein)
- GPCPD1 (glycerophosphocholine phosphodiesterase 1)
- GTF2I (general transcription factor IIi)
- H2AC3P (H2A clustered histone 3, pseudogene)
- HMG20A (high mobility group 20A)
- HNRNPD (heterogeneous nuclear ribonucleoprotein D)
- HNRNPK (heterogeneous nuclear ribonucleoprotein K)
- HNRNPM (heterogeneous nuclear ribonucleoprotein M)
- IDH2 (isocitrate dehydrogenase (NADP(+)) 2)
- IFNAR1 (interferon alpha and beta receptor subunit 1)
- IFT88 (intraflagellar transport 88)
- KHSRP (KH-type splicing regulatory protein)
- KLC3 (kinesin light chain 3)
- LEMD3 (LEM domain containing 3)
- LINC00919 (long independently transcribed non-coding RNA 919)
- LONP2 (lon peptidase 2, peroxisomal)
- MAOB (monoamine oxidase B)
- MEAF6 (MYST/Esa1 associated factor 6)
- MIOS (meiosis regulator for oocyte development)
- MTA1 (metastasis associated 1)
- NADK2 (NAD kinase 2, mitochondrial)
- NAPG (NSF attachment protein gamma)
- NCOR1 (nuclear receptor corepressor 1)
- NEGR1 (neuronal growth regulator 1)
- NELFA (negative elongation factor complex member A)
- NELFCD (negative elongation factor complex member C/D)
- NOP10 (NOP10 ribonucleoprotein)
- NUMA1 (nuclear mitotic apparatus protein 1)
- OR4K3 (olfactory receptor family 4 subfamily K member 3 (gene/pseudogene))
- PAF1 (PAF1 component of Paf1/RNA polymerase II complex)
- PIN1 (peptidylprolyl cis/trans isomerase, NIMA-interacting 1)
- POLR2C (RNA polymerase II subunit C)
- POLR2L (RNA polymerase II, I and III subunit L)
- PPIG (peptidylprolyl isomerase G)
- PPP1CB (protein phosphatase 1 catalytic subunit beta)
- PRCP (prolylcarboxypeptidase)
- PRKRA (protein activator of interferon induced protein kinase EIF2AK2)
- PRSS56 (serine protease 56)
- RAD21 (RAD21 cohesin complex component)
- RBM33 (RNA binding motif protein 33)
- RBM39 (RNA binding motif protein 39)
- RBP1 (retinol binding protein 1)
- REEP4 (receptor accessory protein 4)
- RING1 (ring finger protein 1)
- RPRD1A (regulation of nuclear pre-mRNA domain containing 1A)
- RPRD1B (regulation of nuclear pre-mRNA domain containing 1B)
- SAMD1 (sterile alpha motif domain containing 1)
- SAP130 (Sin3A associated protein 130)
- SMC1A (structural maintenance of chromosomes 1A)
- SMC3 (structural maintenance of chromosomes 3)
- SPIN1 (spindlin 1)
- SPOUT1 (SPOUT domain containing methyltransferase 1)
- SRI (sorcin)
- SRRT (serrate, RNA effector molecule)
- SUMO1 (small ubiquitin like modifier 1)
- TBL1XR1 (TBL1X/Y related 1)
- TIA1 (TIA1 cytotoxic granule associated RNA binding protein)
- TIMCC (TIM double twin CX3C motif chaperone)
- TRIM28 (tripartite motif containing 28)
- TRMT6 (tRNA methyltransferase 6 non-catalytic subunit)
- VGF (VGF nerve growth factor inducible)
- XYLT2 (xylosyltransferase 2)
- YLPM1 (YLP motif containing 1)

Lower abundance (99):
AASTH16, ACAP2, ACSL3, ACTBL2, ANAPC7, ANKRD27, ANXA11, AP1B1, AP2M1, ARHGAP35, ARMC9, ATL3, ATP6AP2, B2M, BLOC1S5, CAT, CDCA3, CENPE, CORO1C, CTNNA1, CTNNA2, DAP3, DNAJB4, DPM1, EHBP1L1,
ENDOD1, EPHA2, EPHX1, ERAP1, ERCC5, ERP29, FAM184B, FAR1, FBLIM1, FGFRL1, GALNT2, GBF1, GBP1, GGCX, GNAI3, HERC2, HSPA12A, HSPB8, ICAM1, IKBKB, IQCB1, IRAK4, KIF20A, KNOP1, LAMC2,
LNPEP, LOC101928860, LOC101929355, MISP, MLKL, MPP2, MRPS34, MTOR, NAGA, NDUFAF2, NFIA, NOC4L, OSBPL8, PANK2, PDCD2, PER3, PKHD1, PPP6R1, PRR11, PTP4A2, PTPN1, PXN, PYM1, RAB18, RAB1A,
RAB21, RAP1A, RFC2, RTN4IP1, S100A10, SGCD, SIM2, SLC20A1, SLC25A3, SLC38A1, SPECC1, ST14, STK10, TGFBR2, TOP3A, TRUB2, TUBGCP3, UQCC1, USP16, VDAC1, VPS13C, VPS29, WASH6P, ZNF248
